# mitochondrial complex II deficiency

Organism: Saccharomyces cerevisiae S288C
Source: Alliance of Genome Resources disease annotations
Evidence codes: IEA electronic annotation; IMP mutant phenotype; ISS sequence or structural similarity

A mitochondrial metabolism disease characterized by a highly variable phenotype. Some patients have multisystem involvement of the brain, heart, muscle, liver, and kidneys resulting in death in infancy, whereas others have only isolated cardiac or muscle involvement with onset in adulthood and normal cognition. It has material basis in homozygous or compound heterozygous mutation in the nuclear-encoded SDHA gene on chromosome 5p, the nuclear-encoded SDHAF1 gene on chromosome 19q, or the nuclear-encoded SDHD gene on chromosome 11q23.

Associated genes (8):
- SDH1 (succinate dehydrogenase flavoprotein subunit SDH1): implicated, IMP PMID:40045913; IMP PMID:28724664; ISS based on SDHA (Hsa) PMID:40045913; 1 more | implicated via orthology, IEA based on SDHA (Hsa), SdhA (Dme)
- SDH2 (succinate dehydrogenase iron-sulfur protein subunit SDH2): implicated via orthology, IEA based on SDHB (Hsa), SdhB (Dme)
- SDH4 (succinate dehydrogenase membrane anchor subunit SDH4): implicated, IMP PMID:26008905; ISS based on SDHD (Hsa) PMID:26008905 | implicated via orthology, IEA based on SDHD (Hsa)
- SDH6 (Sdh6p): implicated, IMP PMID:19465911; IMP PMID:24954417; ISS based on SDHAF1 (Hsa) PMID:19465911; 1 more | implicated via orthology, IEA based on SDHAF1 (Hsa)
- SDH7 (Sdh7p): implicated, IMP PMID:24954417; ISS based on SDHAF3 (Hsa) PMID:24954417
- SDH9 (succinate dehydrogenase SDH9): implicated via orthology, IEA based on SDHA (Hsa), SdhA (Dme)
- SHH4 (protein SHH4): implicated via orthology, IEA based on SDHD (Hsa)
- TIM18 (Tim18p): implicated via orthology, IEA based on SDHD (Hsa)

Identifier: DOID:0060537
Synonyms: isolated mitochondrial respiratory chain complex II deficiency; isolated succinate-coenzyme Q reductase deficiency; isolated succinate-CoQ reductase deficiency; isolated succinate-ubiquinone reductase deficiency; succinate CoQ reductase deficiency
Parent terms: is a mitochondrial metabolism disease
